Pathway: Fc epsilon receptor mediated signaling pathway
Species: Rattus norvegicus
Database: Rat Genome Database Pathway Ontology annotations
Description: The signaling cascade initiated by an activated Fc epsilon receptor. Fc receptors are classified by the type of antibody they recognize; thus, Fc epsilon receptors bind IgE antibody.
Identifier: PW:0001151
Parent terms: is a Fc receptor mediated signaling pathway
Evidence codes: IEA electronic annotation; ISO sequence orthology

Genes annotated directly (1):
- Ighe (immunoglobulin heavy constant epsilon): ISO from SMPDB

Genes annotated directly: IEA from KEGG (35):
Mapk9, Pla2g12b, Vav2, Mapk13, Akt2, Mapk10, Pla2g2a, Pik3r2, Pik3cd, Mapk11, Vav1, Pla2g1b, Prkcd, Pla2g4e, Rac2, Pik3cb, Pla2g6, Pla2g10, Pla2g4b, Akt3, Pla2g2d, Prkce, Mapk12, Pik3r3, Sos2,
Pla2g12a, Pla2g4f, Prkcg, Pla2g2c, Pla2g5, Pik3r5, Plcg2, Pla2g3, Mapk3, Pla2g2f

Genes annotated directly: IEA from KEGG; ISO from SMPDB (41):
- Map2k3 (mitogen activated protein kinase kinase 3)
- Hras (HRas proto-oncogene, GTPase)
- Plcg1 (phospholipase C, gamma 1)
- Mapk1 (mitogen activated protein kinase 1)
- Prkca (protein kinase C, alpha)
- Mapk8 (mitogen-activated protein kinase 8)
- Csf2 (colony stimulating factor 2)
- Raf1 (Raf-1 proto-oncogene, serine/threonine kinase)
- Inpp5d (inositol polyphosphate-5-phosphatase D)
- Fcer1g (Fc epsilon receptor Ig)
- Map2k6 (mitogen-activated protein kinase kinase 6)
- Vav3 (vav guanine nucleotide exchange factor 3)
- Gab2 (GRB2-associated binding protein 2)
- Nras (NRAS proto-oncogene, GTPase)
- Tnf (tumor necrosis factor)
- Akt1 (AKT serine/threonine kinase 1)
- Lyn (LYN proto-oncogene, Src family tyrosine kinase)
- Grb2 (growth factor receptor bound protein 2)
- Fyn (FYN proto-oncogene, Src family tyrosine kinase)
- Pik3ca (phosphatidylinositol-4,5-bisphosphate 3-kinase, catalytic subunit alpha)
- Sos1 (SOS Ras/Rac guanine nucleotide exchange factor 1)
- Pdk1 (pyruvate dehydrogenase kinase 1)
- Pla2g4a (phospholipase A2 group 4A)
- Ms4a2 (membrane spanning 4-domains A2)
- Map2k2 (mitogen activated protein kinase kinase 2)
- Il4 (interleukin 4)
- Il13 (interleukin 13)
- Syk (spleen associated tyrosine kinase)
- Kras (KRAS proto-oncogene, GTPase)
- Pik3r1 (phosphoinositide-3-kinase regulatory subunit 1)
- Map2k1 (mitogen activated protein kinase kinase 1)
- Lat (linker for activation of T cells)
- Il5 (interleukin 5)
- Rac1 (Rac family small GTPase 1)
- Map2k4 (mitogen activated protein kinase kinase 4)
- Map2k7 (mitogen activated protein kinase kinase 7)
- Fcer1a (Fc epsilon receptor Ia)
- Btk (Bruton tyrosine kinase)
- Lcp2 (lymphocyte cytosolic protein 2)
- Il3 (interleukin 3)
- Mapk14 (mitogen activated protein kinase 14)
